nuclear inner membrane organization
Candida parapsilosis CDC317, Gene Ontology annotations

A process that is carried out at the cellular level which results in the assembly, arrangement of constituent parts, or disassembly of the nuclear inner membrane.

Identifier: GO:0071765
Synonyms: nuclear inner membrane organisation
Parent terms: is a nuclear membrane organization
Aspect: biological process
Evidence codes: IEA electronic annotation

Genes annotated directly (1):
- CPAR2_600670 (uncharacterized protein): acts upstream of or within, IEA
